Organism: Homo sapiens
Source: Probes & Drugs

Targets (11):
- RORC (RAR related orphan receptor C): biochemical pActivity 4.5
- PMP22 (peripheral myelin protein 22): biochemical pActivity 4.07
- HTT (huntingtin): biochemical pActivity 4.45
- MEN1 (menin 1): biochemical pActivity 4.4
- ABCB11 (ATP binding cassette subfamily B member 11): biochemical pActivity 4.01
- ALDH1A1 (aldehyde dehydrogenase 1 family member A1): biochemical pActivity 5.5
- NFO: biochemical pActivity 5.0
- KMT2A (lysine methyltransferase 2A): biochemical pActivity 4.4
- TSHR (thyroid stimulating hormone receptor): biochemical pActivity 4.4
- BLM (BLM RecQ like helicase): biochemical pActivity 7.85
- GSR (glutathione-disulfide reductase): allosteric modulator, inhibitor; biochemical pActivity 5.09; drug target

Compound: CARMUSTINE
